Gene list: VA-ES-BJ
Species: Homo sapiens
Database: Harmonizome dataset COSMIC Cell Line Gene CNV Profiles
Description: disease: carcinoma, epithelioid (bone primary) (Cell Line Ontology, CLO_0009509)
Set type: cell line
Association: gene-cell line associations by copy number variation of gene across cell lines
Measurement: copy number variation by microarray

Low copy number (1):
- NEGR1-IT1 (NEGR1 intronic transcript 1)
